# cyclic nucleotide biosynthetic process (GO:0009190)

Organism: Caenorhabditis elegans
Source: WormEnrichr library GO Biological Process AutoRIF
Set type: genes linked to the term through PubMed papers that mention both

Genes (79):
ain-1 atgl-1 C25G6.3 che-6 cil-7 cmk-1 cng-1 cng-3 crh-1 cye-1 daf-11 daf-12 daf-25 daf-37 daf-38 daf-7 daf-8 daf-9 dbl-1 dop-3 egl-19 egl-4 ets-4 F46C5.9 fic-1
flp-19 gcy-12 gcy-14 gcy-18 gcy-23 gcy-27 gcy-33 gcy-34 gcy-35 gcy-8 gcy-9 glb-5 gpa-3 gur-3 hif-1 hosl-1 hsf-1 hsp-70 ins-1 kcc-3 kin-1 kin-2 lid-1 lin-14 mec-3
mod-1 ncs-1 odr-1 odr-3 oig-1 osm-6 pcn-1 pde-1 pde-2 rga-5 rgs-2 rgs-3 rhgf-1 rho-1 sacy-1 ser-7 spr-1 sur-5 sur-7 svh-2 tax-2 tax-4 twk-1 unc-2 unc-3
unc-30 unc-31 unc-55 wsp-1
